CCDC89 (Homo sapiens): relations recorded in MSigDB transcription factor motif sets

CCDC89 has its expression controlled by FOXF2; FOXO1; FOXO4; SRY.